Set: PPEF1-AS1
Species: Homo sapiens
Database: Enrichr library lncHUB lncRNA Co-Expression
Set type: genes whose expression correlates most with the named gene across public RNA-seq samples
Resource: https://amp.pharm.mssm.edu/lnchub/

Genes (100):
- A1BG (alpha-1-B glycoprotein)
- ABCB4 (ATP binding cassette subfamily B member 4)
- ACSM1 (acyl-CoA synthetase medium chain family member 1)
- ADHFE1 (alcohol dehydrogenase iron containing 1)
- AFM (afamin)
- AFMID (arylformamidase)
- ANKRD24 (ankyrin repeat domain 24)
- APBA1 (amyloid beta precursor protein binding family A member 1)
- APOC1 (apolipoprotein C1)
- APOC3 (apolipoprotein C3)
- AR (androgen receptor)
- ASPDH (aspartate dehydrogenase domain containing)
- ATP2B2 (ATPase plasma membrane Ca2+ transporting 2)
- BSN (bassoon presynaptic cytomatrix protein)
- BTBD8 (BTB domain containing 8)
- C17orf100 (chromosome 17 open reading frame 100)
- C4BPB (complement component 4 binding protein beta)
- C8G (complement C8 gamma chain)
- CA5A (carbonic anhydrase 5A)
- CACNG3 (calcium voltage-gated channel auxiliary subunit gamma 3)
- CAMK2A (calcium/calmodulin dependent protein kinase II alpha)
- CAMKV (CaM kinase like vesicle associated)
- CCL16 (C-C motif chemokine ligand 16)
- CDKL5 (cyclin dependent kinase like 5)
- CHN1 (chimerin 1)
- CPB2 (carboxypeptidase B2)
- CPN2 (carboxypeptidase N subunit 2)
- CREG2 (cellular repressor of E1A stimulated genes 2)
- CYP2D6 (cytochrome P450 family 2 subfamily D member 6 (gene/pseudogene))
- CYP46A1 (cytochrome P450 family 46 subfamily A member 1)
- CYP8B1 (cytochrome P450 family 8 subfamily B member 1)
- DCXR (dicarbonyl and L-xylulose reductase)
- DDN (dendrin)
- DEFB121 (defensin beta 121)
- DLEC1 (DLEC1 cilia and flagella associated protein)
- ECI2 (enoyl-CoA delta isomerase 2)
- F10 (coagulation factor X)
- F7 (coagulation factor VII)
- FTCD (formimidoyltransferase cyclodeaminase)
- FUOM (fucose mutarotase)
- FXYD1 (FXYD domain containing ion transport regulator 1)
- GAMT (guanidinoacetate N-methyltransferase)
- GLTPD2 (glycolipid transfer protein domain containing 2)
- GLYATL1B (glycine-N-acyltransferase like 1B)
- GPT (glutamic--pyruvic transaminase)
- GRIN1 (glutamate ionotropic receptor NMDA type subunit 1)
- GRIN2B (glutamate ionotropic receptor NMDA type subunit 2B)
- HLF (HLF transcription factor, PAR bZIP family member)
- HPD (4-hydroxyphenylpyruvate dioxygenase)
- HSPB9 (heat shock protein family B (small) member 9)
- IQSEC1 (IQ motif and Sec7 domain ArfGEF 1)
- ITIH1 (inter-alpha-trypsin inhibitor heavy chain 1)
- ITIH4 (inter-alpha-trypsin inhibitor heavy chain 4)
- KCNC1 (potassium voltage-gated channel subfamily C member 1)
- KCNJ4 (potassium inwardly rectifying channel subfamily J member 4)
- LECT2 (leukocyte cell derived chemotaxin 2)
- MASP2 (MBL associated serine protease 2)
- MPPED1 (metallophosphoesterase domain containing 1)
- MPV17L (MPV17 mitochondrial inner membrane protein like)
- MST1 (macrophage stimulating 1)
- NAPB (NSF attachment protein beta)
- NEUROD6 (neuronal differentiation 6)
- NR1I3 (nuclear receptor subfamily 1 group I member 3)
- NRGN (neurogranin)
- OR51A7 (olfactory receptor family 51 subfamily A member 7)
- OR51C1 (olfactory receptor family 51 subfamily C member 1)
- PACSIN1 (protein kinase C and casein kinase substrate in neurons 1)
- PFKFB1 (6-phosphofructo-2-kinase/fructose-2,6-biphosphatase 1)
- PHF24 (PHD finger protein 24)
- PIPOX (pipecolic acid and sarcosine oxidase)
- PRKCG (protein kinase C gamma)
- PROC (protein C, inactivator of coagulation factors Va and VIIIa)
- PRRT2 (proline rich transmembrane protein 2)
- RAB3A (RAB3A, member RAS oncogene family)
- RAPGEF4 (Rap guanine nucleotide exchange factor 4)
- RAX (retina and anterior neural fold homeobox)
- RBP4 (retinol binding protein 4)
- REEP6 (receptor accessory protein 6)
- RIMS1 (regulating synaptic membrane exocytosis 1)
- RTP3 (receptor transporter protein 3)
- SAA4 (serum amyloid A4, constitutive)
- SAR1B (secretion associated Ras related GTPase 1B)
- SCN8A (sodium voltage-gated channel alpha subunit 8)
- SLC12A5 (solute carrier family 12 member 5)
- SLC17A7 (solute carrier family 17 member 7)
- SLC27A5 (solute carrier family 27 member 5)
- SLC6A7 (solute carrier family 6 member 7)
- SLCO1B7 (solute carrier organic anion transporter family member 1B7 (putative))
- SMLR1 (small leucine rich protein 1)
- SNAP25 (synaptosome associated protein 25)
- SPINK8 (serine peptidase inhibitor Kazal type 8 (putative))
- STX1B (syntaxin 1B)
- SULT4A1 (sulfotransferase family 4A member 1)
- SYN1 (synapsin I)
- SYN2 (synapsin II)
- TERB2 (telomere repeat binding bouquet formation protein 2)
- TEX56P (testis expressed 56, pseudogene)
- UGT2B28 (UDP glucuronosyltransferase family 2 member B28)
- UROC1 (urocanate hydratase 1)
- ZNF652 (zinc finger protein 652)
